Organism: Saccharomyces cerevisiae S288C
Source: Saccharomyces Genome Database phenotype annotations

Genes whose perturbation gives this phenotype (1):
- CCC1 (Ccc1p): null, classical genetics, phenotype is observed under both aerobic and anaerobic conditions PMID:20139087

Phenotype: metal resistance: decreased (ferrous ammonium sulfate hexahydrate)
Parent terms: is a metal resistance: decreased
